long QT syndrome 10
Danio rerio, Alliance of Genome Resources disease annotations

A long QT syndrome that has material basis in dominant inheritance of mutation in the SCN4B gene on chromosome 11q23.3.

Identifier: DOID:0110651
Synonyms: LQT10; SCN4B-RELATED CONDITION
Parent terms: is a autosomal dominant disease; is a long QT syndrome
Evidence codes: IEA electronic annotation

Associated genes (2):
- scn4ba (sodium channel, voltage-gated, type IV, beta a): implicated via orthology, IEA based on SCN4B (Hsa)
- scn4bb (sodium channel, voltage-gated, type IV, beta b): implicated via orthology, IEA based on SCN4B (Hsa)
